Organism: Drosophila melanogaster
Source: Gene Ontology annotations
Aspect: biological process
Evidence codes: IMP mutant phenotype

Genes annotated directly (2):
- foxo (forkhead box, sub-group O): involved in, IMP PMID:27689881
- ImpL2 (Ecdysone-inducible gene L2): involved in, IMP PMID:27689881

GO term: positive regulation of entry into reproductive diapause
Any process that activates or increases the rate or extent of the dormancy process that results in entry into reproductive diapause. Reproductive diapause is a form of diapause where the organism itself will remain fully active, including feeding and other routine activities, but the reproductive organs experience a tissue-specific reduction in metabolism, with characteristic triggering and releasing stimuli.
Identifier: GO:0061965
Parent terms: is a positive regulation of developmental process; is a regulation of entry into reproductive diapause
Regulates: positively regulates entry into reproductive diapause
